Ino80 complex
Arabidopsis thaliana, Gene Ontology annotations

A multisubunit protein complex that contains the Ino80p ATPase; exhibits chromatin remodeling activity.

Identifier: GO:0031011
Synonyms: INO80 chromatin remodeling complex
Parent terms: is a INO80-type complex; part of nuclear chromosome
Aspect: cellular component
Evidence codes: IBA biological aspect of ancestor; IDA direct assay; IEA electronic annotation; TAS traceable author statement

Genes annotated directly (16):
- ARP4 (actin-related protein 4): part of, IDA PMID:34270751
- AT1G09060 (JmjC domain protein JMJ24): part of, IDA PMID:34270751
- AT1G56460 (HIT zinc finger and PAPA-1-like domain-containing protein): part of, IEA; IBA
- AT2G47350 (HIT zinc finger and PAPA-1-like domain-containing protein): part of, IEA; IBA
- AT3G45830 (nuclear factor kappa-B-binding-like protein): part of, IDA PMID:34270751; IEA
- AT3G51500 (uncharacterized protein): part of, IDA PMID:34270751
- AT4G18400 (uncharacterized protein): part of, IDA PMID:34270751
- AT4G30630 (uncharacterized protein): part of, IDA PMID:34270751
- AT4G38495 (chromatin-remodeling complex subunit): part of, IDA PMID:31418686; IEA; IBA
- AT5G57910 (ribosomal RNA small subunit methyltransferase G): part of, IDA PMID:34270751
- REF6 (relative of early flowering 6): part of, TAS PMID:31418686
- SDG16 (SET domain protein 16): part of, IDA PMID:34270751; IEA
- SDG29 (SET domain group 29): part of, IDA PMID:34270751; IEA
- UCH1 (Peptidase C12, ubiquitin carboxyl-terminal hydrolase 1): part of, IDA PMID:34270751; IEA
- UCH2 (Peptidase C12, ubiquitin carboxyl-terminal hydrolase 1): part of, IDA PMID:34270751; IEA
- YY1 (zinc finger (C2H2 type) family protein): part of, IDA PMID:34270751

Genes annotated directly: part of, IEA (6):
- AT1G02290 (uncharacterized protein)
- AT1G60700 (SMAD/FHA domain-containing protein)
- AT1G75530 (Forkhead-associated (FHA) domain-containing protein)
- AT3G06660 (PAPA-1-like family protein / zinc finger (HIT type) family protein)
- AT5G13950 (nuclear factor kappa-B-binding protein)
- emb1967 (Forkhead-associated (FHA) domain-containing protein)

Genes annotated directly: part of, IBA (5):
- ARP5 (actin-related protein 5)
- ARP9 (actin-related protein 9)
- AT3G49830 (P-loop containing nucleoside triphosphate hydrolases superfamily protein)
- INO80 (DNA helicase INO80-like protein)
- RIN1 (P-loop containing nucleoside triphosphate hydrolases superfamily protein)
